Organism: Mus musculus
Source: miEAA, miRWalk GO mature

microRNAs (27):
mmu-let-7b-5p mmu-miR-103-3p mmu-miR-124-3p mmu-miR-136-5p mmu-miR-140-5p mmu-miR-149-5p mmu-miR-15a-5p mmu-miR-181a-5p mmu-miR-190a-5p mmu-miR-19b-3p mmu-miR-205-5p mmu-miR-223-3p mmu-miR-24-3p mmu-miR-26a-5p mmu-miR-297a-5p mmu-miR-301b-3p mmu-miR-30e-5p mmu-miR-324-3p mmu-miR-340-5p mmu-miR-34b-5p mmu-miR-362-5p mmu-miR-425-5p mmu-miR-503-5p mmu-miR-541-5p mmu-miR-758-3p
mmu-miR-7b-5p mmu-miR-9-5p

microRNA set: GO0006813 potassium ion transport
